Set: Signaling By ERBB2 R-HSA-1227986
Species: Homo sapiens
Database: Enrichr library Reactome 2022
Set type: genes taking part in a curated pathway
Resource: https://reactome.org/download-data

Genes (49):
HBEGF, ERBB2, DIAPH1, SHC1, CDC37, MEMO1, UBB, GRB2, AKT1, PLCG1, SRC, NRAS, STUB1, PRKCD, GRB7, PTK6, ERBB3, AKT3, SOS1, ERBIN, PIK3R1, CUL5, PIK3CA, PRKCA, YES1,
USP8, RPS27A, PTPN12, HSP90AA1, RNF41, RHOA, PRKCE, NRG2, ERBB4, NRG1, BTC, HRAS, MATK, PTPN18, PIGU, EGF, FYN, NRG3, EGFR, UBC, UBA52, EREG, NRG4, AKT2
